# manganese ion binding

Organism: Mus musculus
Source: Gene Ontology annotations
Aspect: molecular function
Evidence codes: IBA biological aspect of ancestor; IDA direct assay; IEA electronic annotation; IMP mutant phenotype; ISO sequence orthology; ISS sequence or structural similarity; NAS non-traceable author statement

Binding to a manganese ion (Mn).

Genes annotated directly (21):
- Ppm1m (protein phosphatase 1M): enables, IDA PMID:14654243
- Fen1 (flap structure specific endonuclease 1): enables, IDA PMID:12162748; IBA
- Xxylt1 (xyloside xylosyltransferase 1): enables, IDA PMID:26414444; ISS; IEA; ISO
- Mppe1 (metallophosphoesterase 1): enables, ISS
- Arg2 (arginase type II): enables, IBA
- Pim1 (Pim1, proto-oncogene, serine/threonine kinase): enables, IDA PMID:1825810; IEA; ISO
- Tssk3 (testis-specific serine kinase 3): enables, IDA PMID:16336268
- Nek4 (NIMA (never in mitosis gene a)-related expressed kinase 4): enables, IDA PMID:10529384
- Extl2 (exostosin-like glycosyltransferase 2): enables, IMP PMID:12562774
- Mpped2 (metallophosphoesterase domain containing 2): enables, ISS; ISO; IEA
- Pck2 (phosphoenolpyruvate carboxykinase 2 (mitochondrial)): enables, IBA; IEA; ISO
- Abl2 (ABL proto-oncogene 2, non-receptor tyrosine kinase): enables, IDA PMID:12748290; IEA; ISO
- Arg1 (arginase, liver): enables, IBA; ISO
- Adprm (ADP-ribose/CDP-alcohol diphosphatase, manganese dependent): enables, IBA
- Pck1 (phosphoenolpyruvate carboxykinase 1, cytosolic): enables, IBA; ISO; IEA
- Prkaca (protein kinase, cAMP dependent, catalytic, alpha): enables, IMP PMID:15692043
- Nudt8 (nudix hydrolase 8): enables, IDA PMID:31004344
- Cdipt (CDP-diacylglycerol--inositol 3-phosphatidyltransferase): enables, ISO; IEA
- Sod2 (superoxide dismutase 2, mitochondrial): enables, ISS; IBA; ISO; IEA
- Abl1 (Abl proto-oncogene 1, non-receptor tyrosine kinase): enables, IDA PMID:9109492; IEA; ISO
- Papola (poly (A) polymerase alpha): enables, ISS

Genes annotated directly: enables, IEA (11):
- Pepd (peptidase D)
- Mre11a (MRE11A homolog A, double strand break repair nuclease)
- Dcp2 (decapping mRNA 2)
- Ppm1a (protein phosphatase 1A, magnesium dependent, alpha isoform)
- Npepl1 (aminopeptidase-like 1)
- Lap3 (leucine aminopeptidase 3)
- Ppm1b (protein phosphatase 1B, magnesium dependent, beta isoform)
- Nudt7 (nudix hydrolase 7)
- Ppef2 (protein phosphatase, EF hand calcium-binding domain 2)
- Ppef1 (protein phosphatase with EF hand calcium-binding domain 1)
- Ppm1n (protein phosphatase, Mg2+/Mn2+ dependent, 1N (putative))

Genes annotated directly: enables, ISS; IEA; ISO (23):
Ankle1, Mgat1, B4galt7, Wrn, Tdp2, Galnt2, Mtpap, Mgat2, Galnt4, Xpnpep1, Dyrk2, Xylt2, Fam20c, Pomgnt1, Galnt1, Primpol, Large1, Mgat5, Gyg1, B4galt1, Nudt3, Exd2, Me1

Genes annotated directly: enables, ISO (5):
Idi1, Slc11a2, Glul, Abo, Adcy10

Genes annotated directly: enables, ISS; ISO (4):
- Impa1 (inositol (myo)-1(or 4)-monophosphatase 1)
- Nudt16 (nudix hydrolase 16)
- Adcy2 (adenylate cyclase 2)
- Atp2c1 (ATPase, Ca++-sequestering)

Genes annotated directly: enables, IEA; ISO (5):
- Galnt3 (polypeptide N-acetylgalactosaminyltransferase 3)
- Hmgcl (3-hydroxy-3-methylglutaryl-Coenzyme A lyase)
- Mgat5b (mannoside acetylglucosaminyltransferase 5, isoenzyme B)
- Ppm1k (protein phosphatase 1K (PP2C domain containing))
- Xpnpep3 (X-prolyl aminopeptidase 3, mitochondrial)

Complexes and other annotated entities (1):
- PPP4C-PPP4R2-PPP4R3B protein phosphatase 4 complex: enables, NAS PMID:17055435

Identifier: GO:0030145
Synonyms: manganese binding; Mn binding
Parent terms: is a transition metal ion binding
